Gene list: intrahepatic cholestasis
Species: Homo sapiens
Database: Harmonizome dataset DISEASES Curated Gene-Disease Association Evidence Scores
Description: Xref MGI. (Human Disease Ontology, DOID_1852)
Set type: disease
Association: gene-disease associations by integrating evidence from manual literature curation
Measurement: association by literature curation

Genes (8):
- ABCB11 (ATP binding cassette subfamily B member 11)
- ABCB4 (ATP binding cassette subfamily B member 4)
- AKR1D1 (aldo-keto reductase family 1 member D1)
- AMACR (alpha-methylacyl-CoA racemase)
- ATP8B1 (ATPase phospholipid transporting 8B1)
- CYP7B1 (cytochrome P450 family 7 subfamily B member 1)
- HSD3B7 (hydroxy-delta-5-steroid dehydrogenase, 3 beta- and steroid delta-isomerase 7)
- SLC25A13 (solute carrier family 25 member 13)
